KCTD20 (Homo sapiens): relations recorded in curated interaction databases

KCTD20 interacts with AURKA (BioGRID) [PMID 32989298]; BAIAP2 (HPRD) [PMID 14676191]; BUB3 (IntAct/BioGRID) [PMID 26186194, 28514442, 33961781]; CDC42 (HPRD) [PMID 14676191]; COPS7A (IntAct/BioGRID) [PMID 26496610]; CUL3 (IntAct/BioGRID) [PMID 21145461, 28514442, 33961781, 34878901, 35563538]; CYFIP1 (HPRD) [PMID 14676191]; CYFIP2 (HPRD) [PMID 14676191]; DOCK7 (HPRD) [PMID 14676191]; DUSP16 (BioGRID) [PMID 27432908, 33961781]; MARK4 (IntAct/BioGRID) [PMID 14676191]; MTCL1 (HPRD) [PMID 14676191]; MYBBP1A (HPRD) [PMID 14676191]; PNMA1 (HPRD) [PMID 14676191]; PNMA2 (HPRD) [PMID 14676191]; PPP1CA (IntAct/BioGRID) [PMID 22321011]; PPP1CC (IntAct/BioGRID) [PMID 23080069, 26186194, 28514442, 33961781]; PPP2CB (HPRD) [PMID 14676191]; PPP2R1A (HPRD) [PMID 14676191]; PRKCI (HPRD) [PMID 14676191]; RAMP3 (HPRD) [PMID 14676191]; RIGI (BioGRID) [PMID 32513696]; RNF41 (HPRD) [PMID 14676191]; SMARCA4 (HPRD) [PMID 14676191]; SOX13 (BioGRID) [PMID 33961781].
KCTD20 interacts with TRIM25 (BioGRID) [PMID 29117863]; USP7 (HPRD) [PMID 14676191]; USP9X (HPRD) [PMID 14676191]; XPO1 (BioGRID) [PMID 26673895]; YWHAH (HPRD) [PMID 14676191]; YWHAZ (HPRD) [PMID 14676191].